APOBEC3C (Homo sapiens): relations recorded in curated interaction databases

APOBEC3C interacts with ABT1 (BioGRID) [PMID 33961781]; ANOS1 (BioGRID) [PMID 33961781]; APOBEC3D (BioGRID) [PMID 33961781]; ARIH2 (BioGRID) [PMID 34518685]; BLM (BioGRID) [PMID 33961781]; BMS1 (BioGRID) [PMID 33961781]; BRIX1 (BioGRID) [PMID 33961781]; CANX (IntAct/BioGRID) [PMID 29568061]; CDKN2AIP (BioGRID) [PMID 33961781]; CENPU (BioGRID) [PMID 33961781]; CFTR (IntAct) [PMID 36012204]; CGAS (BioGRID) [PMID 30471916]; CHD3 (BioGRID) [PMID 33961781]; CHTOP (IntAct/BioGRID) [PMID 32296183]; CIC (BioGRID) [PMID 29844126]; CLPP (BioGRID) [PMID 32628020]; CLTCL1 (BioGRID) [PMID 33961781]; CNBP (IntAct/BioGRID) [PMID 17353931]; CTPS2 (BioGRID) [PMID 33961781]; CUL5 (BioGRID) [PMID 34518685]; CUL7 (BioGRID) [PMID 31343991]; DDRGK1 (BioGRID) [PMID 32807901]; DDX18 (BioGRID) [PMID 33961781]; DDX21 (BioGRID) [PMID 33961781]; DDX27 (BioGRID) [PMID 33961781].
APOBEC3C interacts with DDX31 (BioGRID) [PMID 33961781]; DDX51 (BioGRID) [PMID 33961781]; DDX54 (BioGRID) [PMID 33961781]; DDX55 (BioGRID) [PMID 33961781]; DHX30 (BioGRID) [PMID 33961781]; DHX37 (BioGRID) [PMID 33961781]; DHX57 (BioGRID) [PMID 33961781]; DUSP11 (BioGRID) [PMID 33961781]; EGLN1 (BioGRID) [PMID 33961781]; ELAVL1 (BioGRID) [PMID 19322201]; FBXO7 (BioGRID) [PMID 27503909]; FGFBP1 (BioGRID) [PMID 33961781]; FN1 (IntAct/BioGRID) [PMID 19738201]; FTSJ3 (BioGRID) [PMID 33961781]; FYTTD1 (BioGRID) [PMID 33961781]; GTPBP10 (BioGRID) [PMID 33961781]; H2AC4 (BioGRID) [PMID 27248496, 33961781]; H2AC8 (BioGRID) [PMID 27248496, 33961781]; H2BC21 (BioGRID) [PMID 35271311]; H2BC3 (BioGRID) [PMID 27248496]; H4C1 (BioGRID) [PMID 27248496]; H4C11 (BioGRID) [PMID 27248496]; H4C12 (BioGRID) [PMID 27248496]; H4C13 (BioGRID) [PMID 27248496]; H4C14 (BioGRID) [PMID 27248496].
APOBEC3C interacts with H4C15 (BioGRID) [PMID 27248496]; H4C16 (BioGRID) [PMID 27248496]; H4C2 (BioGRID) [PMID 27248496]; H4C3 (BioGRID) [PMID 27248496]; H4C4 (BioGRID) [PMID 27248496]; H4C5 (BioGRID) [PMID 27248496]; H4C6 (BioGRID) [PMID 27248496]; H4C8 (BioGRID) [PMID 27248496]; H4C9 (BioGRID) [PMID 27248496]; HABP4 (BioGRID) [PMID 28695742]; HHEX (IntAct/BioGRID) [PMID 32296183]; HMCES (BioGRID) [PMID 33961781]; HMGN5 (BioGRID) [PMID 35271311]; HNRNPK (IntAct/BioGRID) [PMID 32296183, 34133714]; HP1BP3 (BioGRID) [PMID 33961781]; IFI16 (BioGRID) [PMID 25693804]; ILF3 (BioGRID) [PMID 33961781]; ISCA2 (BioGRID) [PMID 33961781]; KBTBD6 (BioGRID) [PMID 33961781]; KBTBD7 (BioGRID) [PMID 33961781]; KIF23 (BioGRID) [PMID 31586073]; LENG8 (BioGRID) [PMID 33961781]; LIN28A (BioGRID) [PMID 33961781]; LMNB1 (BioGRID) [PMID 35271311]; MAP1LC3B (BioGRID) [PMID 33545068].
APOBEC3C interacts with MCM2 (BioGRID) [PMID 25963833]; MMS19 (BioGRID) [PMID 22678362]; MRPL9 (BioGRID) [PMID 33961781]; MYBBP1A (BioGRID) [PMID 33961781]; MYC (BioGRID) [PMID 29467282]; MYCN (BioGRID) [PMID 35013218]; MYO10 (BioGRID) [PMID 34133714]; NAT10 (BioGRID) [PMID 33961781]; NECAP1 (BioGRID) [PMID 35271311]; NEIL1 (BioGRID) [PMID 33961781]; NGDN (BioGRID) [PMID 33961781]; NIP7 (BioGRID) [PMID 33961781]; NLE1 (BioGRID) [PMID 33961781]; NMNAT1 (BioGRID) [PMID 33961781]; NOA1 (BioGRID) [PMID 33961781]; NOC2L (BioGRID) [PMID 33961781]; NOC3L (BioGRID) [PMID 33961781]; NOL8 (BioGRID) [PMID 33961781]; NR2C2 (BioGRID) [PMID 30463901]; NUMA1 (BioGRID) [PMID 35271311]; NUPR1 (BioGRID) [PMID 32780723]; NVL (BioGRID) [PMID 33961781]; NXF1 (BioGRID) [PMID 34133714]; PARP1 (BioGRID) [PMID 35271311]; PATZ1 (BioGRID) [PMID 33961781].
APOBEC3C interacts with PCBP2 (BioGRID) [PMID 34133714]; PCBP3 (BioGRID) [PMID 34133714]; PDCD11 (BioGRID) [PMID 33961781]; PHF8 (BioGRID) [PMID 33961781]; PLEKHA4 (BioGRID) [PMID 31091453]; POLR1E (BioGRID) [PMID 33961781]; POLR1G (BioGRID) [PMID 33961781]; POLRMT (BioGRID) [PMID 33961781]; PRKCB (IntAct/BioGRID) [PMID 31980649]; PRKN (BioGRID) [PMID 35256949]; PRKRA (BioGRID) [PMID 33961781]; PRPF31 (BioGRID) [PMID 34133714]; PRR3 (IntAct/BioGRID) [PMID 32296183, 34133714]; PUS7 (BioGRID) [PMID 33961781]; RAD18 (BioGRID) [PMID 31076518]; RBAK (BioGRID) [PMID 33961781]; RBM19 (BioGRID) [PMID 33961781]; RBM23 (BioGRID) [PMID 33961781]; RBM28 (BioGRID) [PMID 33961781]; RBM7 (BioGRID) [PMID 34133714]; RBMX (IntAct/BioGRID) [PMID 25416956, 32296183, 34133714]; RBMY1A1 (IntAct/BioGRID) [PMID 25416956]; RBMY1F (IntAct/BioGRID) [PMID 25416956, 32296183]; RBMY1J (IntAct/BioGRID) [PMID 25416956, 32296183]; RPF1 (BioGRID) [PMID 33961781].
APOBEC3C interacts with RPF2 (BioGRID) [PMID 33961781]; RPL10 (IntAct/BioGRID) [PMID 26496610]; RPL14 (BioGRID) [PMID 33961781]; RPL26L1 (BioGRID) [PMID 33961781]; RPL28 (BioGRID) [PMID 33961781]; RPL7A (BioGRID) [PMID 33961781]; RPS13 (BioGRID) [PMID 33961781]; RPS26P11 (BioGRID) [PMID 33961781]; RPS3A (BioGRID) [PMID 33961781]; RRP8 (BioGRID) [PMID 33961781]; RRS1 (IntAct/BioGRID) [PMID 28514442, 33961781]; RSBN1L (BioGRID) [PMID 33961781]; SDAD1 (BioGRID) [PMID 33961781]; SERBP1 (BioGRID) [PMID 28695742]; SF1 (BioGRID) [PMID 34133714]; SHBG (BIND/BioGRID/HPRD) [PMID 15862967]; SNRNP70 (BioGRID) [PMID 29802200]; SNRPA (BioGRID) [PMID 34133714]; SNW1 (BioGRID) [PMID 34133714]; SRBD1 (BioGRID) [PMID 33961781]; SRPK1 (BioGRID) [PMID 33961781]; SRPK2 (IntAct/BioGRID) [PMID 23602568]; SSRP1 (BioGRID) [PMID 35271311]; STAU1 (BioGRID) [PMID 33961781]; STRBP (BioGRID) [PMID 33961781].
APOBEC3C interacts with SUPT16H (BioGRID) [PMID 33961781]; SURF6 (BioGRID) [PMID 33961781]; TAF1A (BioGRID) [PMID 33961781]; TAF1B (BioGRID) [PMID 33961781]; TAF1C (BioGRID) [PMID 33961781]; TAF1D (BioGRID) [PMID 33961781]; TEFM (BioGRID) [PMID 33961781]; THAP12 (BioGRID) [PMID 33961781]; THUMPD3 (BioGRID) [PMID 33961781]; TRAF3 (BioGRID) [PMID 21988832]; TRIB3 (IntAct/BioGRID) [PMID 22977230, 32296183, 33961781]; TRMT1L (BioGRID) [PMID 33961781]; TUT7 (BioGRID) [PMID 33961781]; TWNK (BioGRID) [PMID 33961781]; UBE2O (BioGRID) [PMID 36273042]; UNKL (BioGRID) [PMID 34133714]; URB1 (BioGRID) [PMID 33961781]; URB2 (BioGRID) [PMID 33961781]; WDR36 (BioGRID) [PMID 33961781]; WDR45B (BioGRID) [PMID 33961781]; WDR76 (BioGRID) [PMID 27248496]; WDR89 (BioGRID) [PMID 33961781]; XPC (IntAct/BioGRID) [PMID 28514442, 33961781, 34591642]; YTHDC2 (BioGRID) [PMID 33961781]; ZBTB11 (BioGRID) [PMID 33961781].
APOBEC3C interacts with ZBTB48 (IntAct/BioGRID) [PMID 28514442, 33961781]; ZC3H10 (BioGRID) [PMID 33961781]; ZC3H3 (BioGRID) [PMID 33961781]; ZC3HAV1 (BioGRID) [PMID 33961781]; ZFP62 (BioGRID) [PMID 33961781]; ZFR (BioGRID) [PMID 33961781]; ZKSCAN8 (BioGRID) [PMID 33961781]; ZNF189 (BioGRID) [PMID 33961781]; ZNF250 (IntAct/BioGRID) [PMID 32296183]; ZNF316 (BioGRID) [PMID 33961781]; ZNF408 (IntAct/BioGRID) [PMID 32296183]; ZNF445 (BioGRID) [PMID 33961781]; ZNF48 (IntAct/BioGRID) [PMID 32296183, 33961781]; ZNF574 (BioGRID) [PMID 33961781]; ZNF581 (IntAct/BioGRID) [PMID 32296183]; ZNF629 (BioGRID) [PMID 33961781]; ZNF668 (BioGRID) [PMID 33961781]; ZNF689 (BioGRID) [PMID 33961781]; ZNF768 (BioGRID) [PMID 33961781]; ZNF770 (BioGRID) [PMID 33961781]; ZRANB1 (BioGRID) [PMID 35944360].